Regulator: Prpf4b (pre-mRNA processing factor 4B)
Species: Mus musculus
Database: RegNetwork

Targets (2):
- Foxp3 (forkhead box P3)
- Pou5f1 (POU domain, class 5, transcription factor 1)
